Organism: Mus musculus
Source: Gene Ontology annotations
Aspect: biological process
Evidence codes: IDA direct assay; IEA electronic annotation; IMP mutant phenotype; ISO sequence orthology

Genes annotated directly (8):
- Cadm1 (cell adhesion molecule 1): involved in, IDA (occurs in glutamatergic synapse; occurs in hippocampal formation) PMID:12202822; IMP (occurs in glutamatergic synapse; occurs in hippocampal formation) PMID:12202822
- Cntn5 (contactin 5): involved in, IDA (occurs in GABA-ergic synapse; occurs in spinal cord) PMID:24411736; IMP (occurs in GABA-ergic synapse; occurs in spinal cord) PMID:24411736
- Dvl1 (dishevelled segment polarity protein 1): involved in, IDA (occurs in cerebellum) PMID:16818724; IMP (occurs in cerebellum) PMID:16818724
- Efnb2 (ephrin B2): involved in, ISO; IEA
- Mdga1 (MAM domain containing glycosylphosphatidylinositol anchor 1): acts upstream of or within, IDA PMID:23358245
- Nlgn2 (neuroligin 2): acts upstream of or within, IDA PMID:23358245
- Nrxn1 (neurexin I): involved in, IDA (occurs in glutamatergic synapse; occurs in cerebellum) PMID:21410790; IMP (occurs in glutamatergic synapse; occurs in cerebellum) PMID:21410790; ISO
- Ptprd (protein tyrosine phosphatase receptor type D): involved in, IEA; ISO

Genes annotated directly: involved in, ISO (4):
- Efnb1 (ephrin B1)
- Fzd5 (frizzled class receptor 5)
- Ptprs (protein tyrosine phosphatase receptor type S)
- Sdcbp (syndecan binding protein)

Further genes annotated to more specific terms (9):
Bsn Il1rapl1 Lrp4 Nlgn1 Nlgn3 Nlgn4l Pcdh17 Pclo Pten

GO term: presynapse assembly
The aggregation, arrangement and bonding together of a set of components to form a presynapse.
Identifier: GO:0099054
Synonyms: presynapse biogenesis; presynaptic terminal assembly
Parent terms: is a cellular component assembly; is a presynapse organization; part of synapse assembly
Child terms with annotated genes: presynaptic membrane assembly (9); presynaptic active zone assembly (3)
